Gene set: ITK
Species: Homo sapiens
Database: Harmonizome dataset PhosphoSitePlus Substrates of Kinases
Description: IL2-inducible T-cell kinase. This gene encodes an intracellular tyrosine kinase expressed in T-cells. The protein contains both SH2 and SH3 domains which are often found in intracellular kinases. It is thought to play a role in T-cell proliferation and differentiation. [provided by RefSeq, Jul 2008] (NCBI Entrez Gene Database, 3702)
Link: http://www.ncbi.nlm.nih.gov/gene/3702
Set type: kinase
Association: substrate-kinase associations from low-throughput or high-throughput phosphoproteomics data
Measurement: association by data aggregation

Genes (10):
- BMX (BMX non-receptor tyrosine kinase)
- BTK (Bruton tyrosine kinase)
- DEF6 (DEF6 guanine nucleotide exchange factor)
- HAVCR2 (hepatitis A virus cellular receptor 2)
- ITK (IL2 inducible T cell kinase)
- LCP2 (lymphocyte cytosolic protein 2)
- PLCG1 (phospholipase C gamma 1)
- SIGLEC10 (sialic acid binding Ig like lectin 10)
- TBX21 (T-box transcription factor 21)
- TEC (tec protein tyrosine kinase)
